# PMC4176829-12944 2014 1130 MOESM3 ESM.docx-0-c-FOS FOS

Organism: Homo sapiens
Source: Enrichr library Rummagene transcription factors
Set type: gene sets mined from supplementary tables of open-access papers
Resource: https://rummagene.com/

Genes (12):
- DDIT3 (DNA damage inducible transcript 3)
- EGR1 (early growth response 1)
- FOSL1 (FOS like 1, AP-1 transcription factor subunit)
- GADD45A (growth arrest and DNA damage inducible alpha)
- HPRT1 (hypoxanthine phosphoribosyltransferase 1)
- HSPA5 (heat shock protein family A (Hsp70) member 5)
- MMP14 (matrix metallopeptidase 14)
- NOTCH1 (notch receptor 1)
- PPIA (peptidylprolyl isomerase A)
- TGFBI (transforming growth factor beta induced)
- TIMP3 (TIMP metallopeptidase inhibitor 3)
- TP53 (tumor protein p53)

Study: PMC4176829
